Organism: Arabidopsis thaliana
Source: Gene Ontology annotations
Aspect: molecular function
Evidence codes: IBA biological aspect of ancestor; IDA direct assay; IEA electronic annotation; IMP mutant phenotype; ISS sequence or structural similarity; TAS traceable author statement

Genes annotated directly (10):
- AT3G07930 (DNA glycosylase superfamily protein): enables, IMP PMID:37278489
- AT4G04957 (RRM in demeter (DUF1985)): enables, IEA
- ATNTH1 (DNA glycosylase superfamily protein): enables, IDA PMID:11094978; IDA PMID:19372224; IEA
- DME (HhH-GPD base excision DNA repair family protein): enables, IDA PMID:16624880; IDA PMID:24678721; IEA; ISS PMID:12150995
- DML1 (demeter-like 1): enables, TAS PMID:16162337; IDA PMID:16624880; IEA; ISS PMID:12526807
- DML2 (demeter-like 2): enables, IEA
- DML3 (demeter-like protein 3): enables, IDA PMID:18493721; IDA PMID:24678721; IEA
- MMH-1 (MUTM homolog-1): enables, IDA PMID:11272725; IDA PMID:9819050; IEA; IBA; 1 more
- NTH2 (endonuclease III 2): enables, IDA PMID:19372224; IEA
- OGG1 (8-oxoguanine-DNA glycosylase 1): enables, IEA

Further genes annotated to more specific terms (12):
AT3G12710, AT1G80850, AT1G13635, AT3G12040, AT1G75090, AT3G50880, UNG, AT5G57970, AT1G15970, AT4G12740, AT1G75230, AT5G44680

GO term: DNA N-glycosylase activity
Catalysis of the removal of damaged bases by cleaving the N-C1' glycosidic bond between the target damaged DNA base and the deoxyribose sugar. The reaction releases a free base and leaves an apurinic/apyrimidinic (AP) site.
Identifier: GO:0019104
Synonyms: DNA glycosylase activity
Parent terms: is a hydrolase activity, hydrolyzing N-glycosyl compounds; is a catalytic activity, acting on DNA
Child terms with annotated genes: mismatch base pair DNA N-glycosylase activity (1); oxidized base lesion DNA N-glycosylase activity (5); alkylbase DNA N-glycosylase activity (10); deaminated base DNA N-glycosylase activity (1)
